# positive regulation of cell migration involved in sprouting angiogenesis

Organism: Bos taurus
Source: Gene Ontology annotations
Aspect: biological process
Evidence codes: IBA biological aspect of ancestor; IEA electronic annotation; ISS sequence or structural similarity

Any process that increases the frequency, rate or extent of cell migration involved in sprouting angiogenesis. Cell migration involved in sprouting angiogenesis is the orderly movement of endothelial cells into the extracellular matrix in order to form new blood vessels contributing to the process of sprouting angiogenesis.

Genes annotated directly (3):
- CIB1 (calcium and integrin binding 1): involved in, ISS
- SRPX2 (sushi repeat containing protein X-linked 2): involved in, ISS; IBA
- FGF2 (fibroblast growth factor 2): involved in, IEA; ISS

Genes annotated directly: involved in, IEA (13):
ABL1, ANXA1, FGFBP1, FOXC2, GATA2, GREM1, HDAC7, HDAC9, HMOX1, KDR, PIK3C2A, RHOJ, TGFBR3

Identifier: GO:0090050
Parent terms: is a positive regulation of blood vessel endothelial cell migration; is a regulation of cell migration involved in sprouting angiogenesis
Regulates: positively regulates cell migration involved in sprouting angiogenesis
